# negative regulation of hydrogen peroxide metabolic process

Organism: Macaca mulatta
Source: Gene Ontology annotations
Aspect: biological process
Evidence codes: IEA electronic annotation

Any process that decreases the frequency, rate or extent of the chemical reactions and pathways involving hydrogen peroxide.

Genes annotated directly (1):
- HDAC6 (histone deacetylase 6): involved in, IEA

Identifier: GO:0010727
Synonyms: negative regulation of hydrogen peroxide metabolism
Parent terms: is a regulation of hydrogen peroxide metabolic process; is a negative regulation of reactive oxygen species metabolic process
Regulates: negatively regulates hydrogen peroxide metabolic process
